PMC7242738 F3
Homo sapiens, Enrichr library PFOCR Pathways 2023

Study: PMC7242738
Set type: genes read from a pathway figure of a published paper
Resource: https://pfocr.wikipathways.org/

Genes (12):
- ALPL (alkaline phosphatase, biomineralization associated)
- NLK (nemo like kinase)
- AKP3
- CS (citrate synthase)
- EDN1 (endothelin 1)
- ALPI (alkaline phosphatase, intestinal)
- TRAF2 (TNF receptor associated factor 2)
- FOS (Fos proto-oncogene, AP-1 transcription factor subunit)
- FADD (Fas associated via death domain)
- JUN (Jun proto-oncogene, AP-1 transcription factor subunit)
- MLKL (mixed lineage kinase domain like pseudokinase)
- TNF (tumor necrosis factor)
